Bdellovibrio bacteriovorus HD100: curated Gene Ontology annotations
Source: UniProt-GOA
Evidence codes: EXP inferred from experiment; IMP mutant phenotype; IPI physical interaction; ISS sequence or structural similarity

protein-DNA complex (cellular component, GO:0032993)
- lexA (LexA repressor): part of, IPI with RefSeq:NC_005363.1 PMID:16030231; part of, IMP PMID:16030231

L-tryptophan catabolic process (biological process, GO:0006569)
- kynA (Tryptophan 2,3-dioxygenase): involved in, ISS

SOS response (biological process, GO:0009432)
- lexA: involved in, EXP PMID:16030231
- dnaE2 (Error-prone DNA polymerase): involved in, EXP PMID:16030231
- recA (RecA-like N-terminal domain-containing protein): involved in, EXP PMID:16030231
- Bd0385 (DNA polymerase Y family protein): involved in, EXP PMID:16030231

glycerol metabolic process (biological process, GO:0006071)
- glpK (Glycerol kinase): involved in, ISS

negative regulation of DNA-templated transcription (biological process, GO:0045892)
- lexA: involved in, EXP PMID:16030231

5'-3' DNA helicase activity (molecular function, GO:0043139)
- pif1 (ATP-dependent DNA helicase Pif1): enables, EXP PMID:23657261

ATP hydrolysis activity (molecular function, GO:0016887)
- pif1: enables, EXP PMID:23657261

DNA-binding transcription repressor activity (molecular function, GO:0001217)
- lexA: enables, IPI with RefSeq:NC_005363.1 PMID:16030231; enables, IMP PMID:16030231

L-tryptophan 2,3-dioxygenase activity (molecular function, GO:0004833)
- kynA: enables, ISS

O-succinylbenzoate synthase activity (molecular function, GO:0043748)
- menC (o-succinylbenzoate synthase): enables, EXP PMID:24872444

glycerol kinase activity (molecular function, GO:0004370)
- glpK: enables, ISS

glycine-tRNA ligase activity (molecular function, GO:0004820)
- glyQS (Glycine--tRNA ligase): enables, ISS

heme binding (molecular function, GO:0020037)
- kynA: enables, ISS

identical protein binding (molecular function, GO:0042802)
- mutT (8-oxo-dGTP diphosphatase): enables, IPI with UniProtKB:Q6MPX4 PMID:19278661

molecular adaptor activity (molecular function, GO:0060090)
- Bd0108 (Hit locus orf4): enables, EXP PMID:25514156

protein dimerization activity (molecular function, GO:0046983)
- glyQS: enables, ISS

transcription cis-regulatory region binding (molecular function, GO:0000976)
- lexA: enables, IPI with RefSeq:NC_005363.1 PMID:16030231; enables, IMP PMID:16030231
